Relations of Homo sapiens CPZ in curated interaction databases, through Pathway Commons

CPZ interacts with BAG1 (IntAct/BioGRID) [PMID 26186194, 28514442, 33961781]; CCT6A (BioGRID) [PMID 26186194]; GSK3A (IntAct/BioGRID) [PMID 30824926]; HSPA8 (BioGRID) [PMID 33961781]; L3HYPDH (IntAct/BioGRID) [PMID 26186194, 28514442, 33961781].